australians
Homo sapiens, Harmonizome dataset GeneRIF Biological Term Annotations

Set type: biological term
Association: gene-biological term associations from literature-supported statements describing functions of genes
Measurement: association by literature curation

Genes (9):
RPL5 IL2RA LOXL1 HLA-B CD58 PGR SCN5A CLEC16A KCNQ1
